Relations of Homo sapiens NAT14 in curated interaction databases, through Pathway Commons

NAT14 interacts with ADRB2 (IntAct/BioGRID) [PMID 28298427]; AQP3 (BioGRID) [PMID 33961781]; ATP2A1 (BioGRID) [PMID 33961781]; C3AR1 (IntAct/BioGRID) [PMID 28514442, 33961781]; CCDC47 (BioGRID) [PMID 35271311]; CCR4 (IntAct/BioGRID) [PMID 28298427]; CHRNA4 (BioGRID) [PMID 33961781]; CMKLR1 (BioGRID) [PMID 33961781]; CPQ (BioGRID) [PMID 33961781]; CPVL (IntAct/BioGRID) [PMID 26186194, 28514442, 33961781]; DHRS4 (BioGRID) [PMID 33961781]; EGLN3 (BioGRID) [PMID 26972000]; F2RL1 (IntAct/BioGRID) [PMID 28298427]; FAM241A (BioGRID) [PMID 33961781]; FUCA2 (IntAct/BioGRID) [PMID 28514442, 33961781]; HEPACAM2 (IntAct/BioGRID) [PMID 26186194, 28514442, 33961781]; HTR2B (IntAct/BioGRID) [PMID 28298427]; IFT70B (IntAct/BioGRID) [PMID 27173435]; INTS12 (BioGRID) [PMID 33961781]; INTS4P2 (BioGRID) [PMID 26186194, 33961781]; JUN (IntAct/BioGRID) [PMID 21988832]; KCNA10 (IntAct/BioGRID) [PMID 28514442, 33961781]; KCNA2 (BioGRID) [PMID 33961781]; KCNC4 (IntAct/BioGRID) [PMID 28514442, 33961781]; KCNK3 (IntAct) [PMID 36012204].
NAT14 interacts with LMBR1L (BioGRID) [PMID 31073040]; MAD2L2 (IntAct/BioGRID) [PMID 29656893]; MINPP1 (BioGRID) [PMID 33961781]; P2RY10 (BioGRID) [PMID 33961781]; PEX19 (IntAct/BioGRID) [PMID 26186194, 28514442, 33961781]; PLEKHA4 (BioGRID) [PMID 31091453]; POMK (BioGRID) [PMID 26186194, 33961781]; PPP4R1L (BioGRID) [PMID 33961781]; PTH2R (BioGRID) [PMID 33961781]; RABAC1 (IntAct/BioGRID) [PMID 21900206]; RAMP3 (BioGRID) [PMID 33961781]; SAAL1 (BioGRID) [PMID 33961781]; SCN4A (BioGRID) [PMID 33961781]; SCPEP1 (BioGRID) [PMID 33961781]; SIDT2 (BioGRID) [PMID 33961781]; SLC24A3 (BioGRID) [PMID 33961781]; SLC39A12 (IntAct/BioGRID) [PMID 28514442, 33961781]; SLC39A5 (IntAct/BioGRID) [PMID 28514442, 33961781]; SLC6A20 (BioGRID) [PMID 33961781]; SLC6A5 (IntAct/BioGRID) [PMID 28514442, 33961781]; SLC7A1 (IntAct/BioGRID) [PMID 28514442, 33961781]; STK32C (BioGRID) [PMID 33961781]; TGOLN2 (BioGRID) [PMID 35696571]; TIPARP (BioGRID) [PMID 35439318]; TMEM169 (BioGRID) [PMID 33961781].
NAT14 interacts with TNFSF18 (BioGRID) [PMID 33961781]; TRDN (IntAct/BioGRID) [PMID 28514442, 33961781]; TRIM67 (BioGRID) [PMID 36215168]; TSPAN15 (BioGRID) [PMID 33961781]; TSPAN5 (IntAct/BioGRID) [PMID 26186194, 28514442, 33961781]; TTC12 (BioGRID) [PMID 33961781]; TTYH1 (BioGRID) [PMID 33961781]; UPK1A (IntAct/BioGRID) [PMID 28514442]; VNN2 (IntAct/BioGRID) [PMID 28514442, 33961781]; VPS35 (IntAct) [PMID 24980502]; YAE1 (IntAct/BioGRID) [PMID 21900206]; ZRANB1 (BioGRID) [PMID 35944360]; ZWILCH (BioGRID) [PMID 33961781].